Compound: WAY-621846
Species: Homo sapiens
Database: Probes & Drugs

Targets (8):
- HPGD (15-hydroxyprostaglandin dehydrogenase): biochemical pActivity 4.55
- TSHR (thyroid stimulating hormone receptor): biochemical pActivity 4.4
- HTT (huntingtin): biochemical pActivity 4.5
- MEN1 (menin 1): biochemical pActivity 4.5
- F2 (coagulation factor II, thrombin): biochemical pActivity 4.33
- KMT2A (lysine methyltransferase 2A): biochemical pActivity 4.5
- PSMD14 (proteasome 26S subunit, non-ATPase 14): biochemical pActivity 4.42
- KDM4E (lysine demethylase 4E): biochemical pActivity 5.2
